GO term: ATPase inhibitor activity
Species: Mus musculus
Database: Gene Ontology annotations
Description: Binds to and stops, prevents or reduces an ATP hydrolysis activity.
Identifier: GO:0042030
Synonyms: adenosinetriphosphatase inhibitor
Parent terms: is a molecular function inhibitor activity
Aspect: molecular function
Evidence codes: IBA biological aspect of ancestor; IDA direct assay; IEA electronic annotation; IMP mutant phenotype; ISO sequence orthology; ISS sequence or structural similarity

Genes annotated directly (7):
- Agrn (agrin): enables, IDA (occurs in regular ventricular cardiac myocyte; has input Atp1a3; occurs in sarcolemma; has input Atp1a3; occurs in brain) PMID:19376779
- Atp5if1 (ATP synthase inhibitory factor subunit 1): enables, IEA; ISS; IBA; ISO
- Fnip1 (folliculin interacting protein 1): enables, ISS; IBA; IEA; ISO
- Fnip2 (folliculin interacting protein 2): enables, ISS; IBA; IEA; ISO
- Hdac6 (histone deacetylase 6): enables, IEA; ISO
- Pln (phospholamban): enables, IDA (has input Atp2a2) PMID:22971924; IEA; IBA; ISO
- Tsc1 (TSC complex subunit 1): enables, IMP PMID:29127155; ISO
